Organism: Homo sapiens
Source: GenCC gene-disease validity submissions

Genes (1):
- PRKACA (protein kinase cAMP-activated catalytic subunit alpha): moderate (autosomal dominant, Ambry Genetics); strong (autosomal dominant, Labcorp Genetics (formerly Invitae)) PMID:33058759; strong (autosomal dominant, PanelApp Australia) PMID:31130284 PMID:33058759; strong (autosomal dominant, G2P) PMID:33058759

Disease: cardioacrofacial dysplasia 1
Identifier: MONDO:0030876
